Gene list: facultative
Species: Homo sapiens
Database: Harmonizome dataset GeneRIF Biological Term Annotations
Set type: biological term
Association: gene-biological term associations from literature-supported statements describing functions of genes
Measurement: association by literature curation

Genes (13):
BRCA1, SUMO1, VDAC1, CD44, PML, MIER1, CST3, EHMT2, RELB, IL1B, H2AX, H2AZ1, CD24
